Organism: Homo sapiens
Source: miEAA, miRTarBase mature

microRNAs (1):
- hsa-miR-33a-3p

microRNA set: METTL3
